# positive regulation of cholesterol efflux

Organism: Macaca mulatta
Source: Gene Ontology annotations
Aspect: biological process
Evidence codes: IBA biological aspect of ancestor; IEA electronic annotation; ISS sequence or structural similarity

Any process that increases the frequency, rate or extent of cholesterol efflux. Cholesterol efflux is the directed movement of cholesterol, cholest-5-en-3-beta-ol, out of a cell or organelle.

Genes annotated directly (5):
- ADIPOQ (adiponectin, C1Q and collagen domain containing): involved in, IEA; ISS (occurs in macrophage)
- APOA1 (apolipoprotein A1): involved in, IEA; ISS
- NR1H2 (nuclear receptor subfamily 1 group H member 2): involved in, IBA
- NR1H3 (nuclear receptor subfamily 1 group H member 3): involved in, IBA; IEA
- ZDHHC8 (zinc finger DHHC-type palmitoyltransferase 8): involved in, IEA; IBA

Genes annotated directly: involved in, IEA (15):
ABCA1, ABCA12, ABCA3, ABCA8, ABCG1, ABCG4, APOE, EEPD1, GPS2, LOC699486, PLTP, PON1, PTCH1, SIRT1, TREM2

Identifier: GO:0010875
Parent terms: is a regulation of cholesterol efflux; is a positive regulation of cholesterol transport
Regulates: positively regulates cholesterol efflux
